Organism: Aspergillus nidulans FGSC A4
Source: Gene Ontology annotations
Aspect: biological process
Evidence codes: IBA biological aspect of ancestor

Genes annotated directly (1):
- ANIA_02762 (acyl-CoA dehydrogenase): involved in, IBA

GO term: fatty-acyl-CoA biosynthetic process
The chemical reactions and pathways resulting in the formation of a fatty-acyl-CoA, any derivative of coenzyme A in which the sulfhydryl group is in thiolester linkage with a fatty-acyl group.
Identifier: GO:0046949
Synonyms: fatty acyl CoA biosynthetic process; fatty-acyl-CoA anabolism; fatty-acyl-CoA biosynthesis; fatty-acyl-CoA formation; fatty-acyl-CoA synthesis
Parent terms: is a fatty-acyl-CoA metabolic process; is a acyl-CoA biosynthetic process; is a fatty acid derivative biosynthetic process
